Organism: Homo sapiens
Source: Enrichr library Cancer Cell Line Encyclopedia
Set type: genes highly expressed in a cancer cell line relative to other lines
Resource: https://portals.broadinstitute.org/ccle/home

Genes (230):
FLJ37201, SYN2, RERG, SHD, CFAP95, PDZD4, NOTCH4, HAND1, TNNC2, RADIL, SPINDOC, C6orf163, LOC645722, HAND2-AS1, SLC35F1, FBLL1, GALNT16, FAM171A2, MYCN, SORCS1, IKZF4, CNGB1, MARCHF11, PRPH, LOC100505576,
MAB21L1, SLC17A8, RHBG, DPYSL4, KCNQ2, TMEM108, ZNF48, KCNJ11, LOC284385, RALYL, NACAD, SLC1A2, JPH4, DPYSL5, TMEM169, SPATA22, ADCYAP1R1, HDAC2, CHODL, LOC100128640, LOC100506757, EMILIN3, NEUROD1, TMEM130, TBX20,
P2RX3, ZMAT4, HAND2, TTC9B, EML5, LIX1, LOC100505565, DPF1, ANKRD35, LOC728052, FRMPD1, C8orf48, ZNF771, MCHR1, CHRNA9, CHRNB4, LRRN3, UGT3A1, AARSD1, LINC00574, FGF10, ABCC8, GNG3, NUDT10, TRIM36,
GUCA1A, ZCCHC18, NWD2, ZNF287, BEND5, TCEAL7, ELAVL4, CTNND2, PHOX2B, DLL3, MAP6, LOC100506405, ARK2C, RND2, FEV, DCHS1, CELF3, KCNJ8, TVP23A, RCOR2, LOC100507299, ELAVL3, ST8SIA2, CNTFR, UNC5C,
FAIM2, HRH3, ECRG4, WFIKKN2, TLX2, CHGA, INSM2, SKIDA1, TMEM151B, SPSB4, PEG3-AS1, ZNF334, SLC10A4, LOC283481, VPS33A, CNTN5, AMT, ZNF286A, ACVRL1, FLJ45983, HMX2, RAI2, SPMIP5, MAB21L2, LOC158696,
PRRT2, MIAT, THSD7B, KCNN2, RIIAD1, ACVR2B, NPY2R, SLC25A53, FAM162B, SYT6, ADGRB3, KDM4D, HS6ST3, COL6A6, RIMS3, ST6GAL2, CLVS2, SCUBE1, CNTNAP2, KALRN, HCN4, COLEC11, PIANP, SLC35E2A, HAMP,
RAB3C, FAM163A, RAMP2, ADCYAP1, NKAIN1, CBX2, PDLIM3, PCYT1B, CAMKV, TEX14, PPY, ISL1, HCRT, DCX, DBH, SLC4A8, SOX11, GRIA4, RBFOX1, CNTN1, ASCL1, PAK5, ZNF660, ENHO, SLC6A2,
SLC5A7, DOK4, PIN4, FAM131B, RNF112, TG, ARHGAP36, JAM2, ENDOG, CUX2, ZNF300P1, PHOX2A, FNDC5, KCNC1, STMN4, RIMBP2, GPR83, APC2, CRYGC, ZFHX2, GRK3, STMN2, DDX25, GRM8, LOC646903,
LDHAL6A, CCDC152, PHYHIPL, DDX1, CCDC177, SCN3B, CA14, GFRA2, SRSF12, LOC283731, NAALAD2, ZSCAN2, PURG, ZKSCAN7, ATAT1, NOX4, MYCNOS, LOC100507194, TMEM132C, ADAMTS19, DUSP26, MTCL3, RUNX1T1, KCNAB1, AACSP1,
ALK, CHRNA3, TBX2, LOC100506343, ADD2

Set: SKNDZ AUTONOMIC GANGLIA
